Organism: Escherichia coli K-12
Source: Gene Ontology annotations
Aspect: molecular function
Evidence codes: IBA biological aspect of ancestor; IEA electronic annotation

Genes annotated directly (1):
- qorA (putative quinone oxidoreductase 1): enables, IEA; IBA

GO term: quinone reductase (NADPH) activity
Catalysis of the reaction: 2 a quinone + NADPH + H+ = 2 a 1,4-benzosemiquinone + NADP+.
Identifier: GO:0003960
Synonyms: NADPH:quinone reductase activity
Parent terms: is a NADPH dehydrogenase activity; is a oxidoreductase activity, acting on NAD(P)H, quinone or similar compound as acceptor
